Organism: Homo sapiens
Source: miEAA, NPInter mature

microRNAs (1):
- hsa-miR-455-3p

microRNA set: CDC45
